Organism: Homo sapiens
Source: Enrichr library ChEA 2022
Set type: target genes near binding peaks of a transcription factor in ChIP experiments
Resource: https://maayanlab.cloud/chea3/

Genes (1575):
HTATIP2, SPOCK1, TOP2B, DEFB128, MRPS2, BMF, TGFA, PPM1J, PHF14, FIBCD1, CLEC3A, KIF23, IFNG, HAS2, TLE1, CTNND2, TUBA3D, AKR1D1, GNAT3, PHF7, SART1, HCCS, USP15, RYK, ZNF592,
SLIT3, EPB41L2, KCNQ3, HLA-DPA1, ZNF354B, FAM20A, PPP2R3A, OSR2, PDE7A, TCN1, DEF6, SRD5A1, COL19A1, CCDC93, MYO5A, EDN1, KCNK17, TBL1X, ZNF717, ZDHHC19, PDZRN3, DYNC1I1, TMEM106B, RBM19, GLRX3,
NLGN1, XYLT1, LTV1, UBE2H, SMURF2, NMBR, ELAVL4, GIMAP1, HSPB8, GLI3, TOP1, SPDEF, GNAS, OR5B3, COQ7, HS3ST5, SAMD9, THSD7A, DSP, LCP1, CBLL1, ADRA2A, TLR3, SBNO2, ZFP42,
GSG1, MEOX2, SAMSN1, ZIC4, GOLPH3, SORBS3, GALK2, EPAS1, BTBD3, NUP205, COCH, NEURL1B, PDZD2, ARHGAP18, FAIM, ADAMTSL3, RYBP, ADAMTS18, ANXA1, COX6A2, SLC26A5, MED18, TAX1BP1, TRHDE, CCDC102B,
NAIF1, SLC4A3, EPHA4, WDR38, FOXB2, MEGF10, OOEP, SLA, TECRL, PLD5, INHBA, TSPAN13, KIRREL3, OSMR, ARHGAP24, SNAPC1, QPCTL, ZFPM2, C2CD4B, PIK3CG, BMPER, DNM3, SLC35B4, ACSS3, TFEB,
TAC1, RGS22, HMCN1, COPS8, TMEM214, ATG10, PRDM9, GNAI1, ERC2, DCBLD1, ACO1, SSR3, PPM1A, SMAD5, LMX1A, TMEM132B, XRCC2, FRY, CCDC85A, FUT9, PLSCR2, WWC1, SNX16, PKP4, MBOAT1,
GLIS3, ZKSCAN2, TRPM7, ZNF85, MED8, ICOS, MDH2, STARD4, APAF1, TNS3, SIM1, WDR11, RNGTT, HMSD, MYLK, PLAC8L1, CEP164, SAMD5, RAB30, GPD1, RIT2, TUBA1A, LCA5, INSM1, MPHOSPH8,
OLIG3, GADD45G, RAB11FIP3, ZEB2, FYN, SLC6A6, PERP, SLC25A13, TTC28, PRIM2, RIPK2, IRX5, DLX6, VRK2, PACRG, NEO1, ZNF804A, EGFR, DAP, DST, NR2F2, NBEA, TES, RPL22L1, POLH,
POU5F1B, HSF2, PIK3R1, CTSW, GRB7, FAR2, KLF13, CGNL1, NHLRC1, RSPH1, P4HA2, COPG2, SLC22A7, BBS9, TBC1D9B, TRPS1, GPC3, ZNF366, SIX4, ARHGAP20, UBE2I, FBXL4, AKAP6, MAP3K13, SLC20A1,
SDK1, IGSF11, GPR6, RPS29, CD83, PAX9, BCL7B, SCARA3, POU1F1, TRIM4, CYP1B1, CNBD1, PRPS1L1, SESN1, MGAT4C, NGFR, OLFML1, MTHFD1L, MKI67, WFDC12, PRR16, MPP7, SYPL1, ZPLD1, RB1CC1,
SEMA3E, MBNL3, PDE1C, SESTD1, GPR139, FBXW7, SNCA, ABCA8, UBE2E3, NCKAP5, ARHGAP17, ISL1, EXOC5, SFRP2, ASTN2, RSAD2, NDP, ZNF518B, MT1X, GNAQ, SLC28A2, CMA1, STEAP1, SETMAR, IMPA2,
LBR, ADCYAP1, PIGQ, RALYL, MNDA, EFNA5, NCAM1, MAX, GC, MAB21L1, TFEC, FRMD4B, NUDT3, CRMP1, FKBP6, IFNAR2, GPR37, RXFP1, SBDS, PHTF2, SPOP, EFHD1, KCNA6, AHCYL2, DHX36,
ZSCAN21, EID1, ARHGAP28, NMD3, PTK2, SSH1, GUCY2F, TJP3, TMPRSS4, SERPINB9, OSBPL6, CD109, CTAGE1, UBN2, KCNMB4, BCL6, RAD54L, NAA38, FGL2, MCOLN3, PIP4K2C, MYBPHL, ATG4A, PDGFA, FBXW11,
ATP8B4, POLR2J2, IRX3, DUSP22, BET1, EIF4G3, EHBP1, TRIM73, CAMK2A, TEX13B, SCPEP1, IVD, PLXNA4, EGR3, CLEC2L, KDM3B, RNF8, CCPG1, RADIL, FAM20C, ZBTB47, NEUROD6, LHFPL3, SNTG1, EPHA5,
RAB21, PROKR1, SAXO6, DCUN1D4, TFAP2B, PAQR8, TTC7B, FGF10, SLC35B3, SEL1L, DCAF4L2, JAZF1, LMBR1, ZNF141, SGCG, SCFD2, LY6D, NCALD, TOX, LRRC17, OTUD1, KIAA0040, RARB, LETMD1, PELI1,
SLC6A15, SIX3, HDAC7, CUL9, FBXO30, HEPACAM2, SLC25A46, HGF, MAP3K1, EGLN3, PRKCQ, MTR, MACROD2, GLO1, RFX6, HMHB1, MCTP2, PGBD5, FOXI1, UTP18, ITGB1BP1, COL9A1, TRERF1, GBA3, AGK,
IQCF6, CDC50A, STX7, UPP2, SLC10A4, CCND2, MANSC1, IL6R, MAP3K7, PABPC4L, GNA12, PLCXD3, MEP1A, MYLIP, RAB3GAP1, EXT2, HACE1, UBE2J1, TSHZ1, ATP2A2, TMEM144, AADAT, MAN1A1, LRRTM2, SLC39A8,
KSR2, C1GALT1, ZP2, HRH2, FADD, PATL1, MRPL14, VWA5A, SPACA1, FAF1, UNC5CL, SHH, SLC1A3, SH3YL1, GCM1, MAT2B, TMEM64, ZFP41, SOX2, TOR3A, OPCML, CPXM2, TOX3, ACER2, NAALADL2,
GNB4, SLC29A4, ZNF608, BTBD9, SSR1, FILIP1, NRSN1, ZNF804B, KCNH8, RIC8B, DGKG, TBL1XR1, GHITM, CFH, SLC13A1, HIF3A, CA10, KCNT2, ELFN1, OR8A1, MOCS1, GUCA1B, CSMD1, CHL1, DPP6,
RHOBTB3, TAF11, IGFBPL1, NOM1, CPXM1, LPIN1, KLHL25, EIF2AK3, DDR1, ERI2, FBXL7, PKDCC, IFT88, AHR, SCYL2, CCNYL1, RNF146, ALCAM, RP1L1, SP3, EBF2, FGF18, POMGNT1, LYST, BCL2L2,
SLC30A10, FOXC1, FBXO5, NKX6-1, PRKD1, COL22A1, LAMA2, DMRT2, TRANK1, SLFN13, GATA2, CD180, DDHD1, DKK1, CDS1, CYLC2, SULF1, RLBP1, FBXW8, ZNF786, EREG, FOXK1, ZNF98, NAA11, MSH2,
NEK7, KLC2, HACL1, ST3GAL6, ARPC5L, ZNF165, HUS1B, EYS, ATP8B1, RNF133, ZC3H15, VGLL2, KIF5C, HGD, EPHA7, BCL11B, NBL1, STXBP5L, MRTO4, VAV3, NT5DC3, KIAA1549, DRD1, AKAP9, MAPK13,
WRNIP1, WASF1, SPTBN1, NMUR2, NOBOX, ROBO1, ADAMTS3, NFATC4, RAB32, ZFHX3, TUSC3, GLRA1, LMO4, PLCL2, PRP4K, SKA3, B3GALT1, CACNG3, EVX1, ZNF91, CAND1, THAP8, ALPK1, TEAD4, VKORC1L1,
KLHL29, COQ2, FBXO8, ARL6IP5, UBE2N, OR5K1, UNCX, CASR, SEMA6D, FRG2C, GLS2, CACNA2D2, MFGE8, OSBPL3, GRIA1, TRPC7, SATB2, DPY19L4, SNAP25, IER3IP1, KCNA4, PARD3, MAGEB2, BTNL3, CCNG2,
NTSR2, CRBN, BACH1, IQUB, CHRM2, FTHL17, HHIP, TRAF3IP2, PPP1R3B, MDGA2, ABCA13, ANXA10, KRCC1, ARL8A, KLHL30, HMGCLL1, DLEU7, SNRPF, CCDC122, LARP1, RNF144A, PNOC, RSPH10B, TRIM71, RIMS1,
NPSR1, HMG20A, RBMS1, PNPLA1, MFHAS1, RWDD2A, SLC2A1, ADAM28, ZBBX, HECW2, MCPH1, COL14A1, PHF3, TNC, RANBP17, ANGPT1, FRMD6, KLHDC10, KDELR2, REPS2, TGM3, TTC8, RTN4, NELL1, DUSP1,
ADH5, PCNP, GALR1, OR6P1, FAM50B, RND3, ANKRD50, EGFLAM, COMMD9, GALNT13, DACH1, THSD4, ADAMTS12, SERTAD2, NTRK2, TDRD9, HNMT, NCAPG2, INO80D, UBTD2, UNC5A, MDH1, NFASC, KCNK16, GREM2,
SEMA3D, SLC35F1, UBE2V2, STK32B, DYSF, LRRN3, CAMK2B, COG3, EN1, FN1, RUNX1T1, TARBP1, ECT2L, POM121L12, TRAFD1, CLVS2, GYPE, SRBD1, LDHD, MAP1B, SSBP2, SHISA9, DLGAP2, STC2, ASB12,
HLCS, WDR3, COXFA4, NPVF, MAN2A1, VEGFA, PGRMC1, PTPRB, NAPG, PALLD, MMD, SLC25A33, TPPP, CPVL, ANKRD7, SNX18, PIP4K2A, SEMA3C, IRAK3, OR2A12, PI3, DCAF5, KIAA0513, SLC6A11, RNF168,
SV2B, CNKSR3, BRPF3, ST7, CEACAM8, CAPN13, MSX2, CARD11, LGMN, SH3PXD2B, PCDH19, NOTCH3, HS3ST2, REV3L, ANKRD6, LEO1, CDH9, SLC7A1, IRX1, WWP1, OR10Z1, KITLG, NEDD1, ADAR, SLC44A1,
LY6H, CNOT4, STX2, AR, CHN2, NUP98, KIF9, PCDHGC5, NEUROG3, EML1, ABRA, MAD2L1, PTN, TRIM36, FBXO15, RP1, ZNF790, TUBB8, METAP1, BAD, KREMEN2, CANX, PARP8, CBLB, FKBP7,
HMGN3, SCHIP1, BDH2, PCDH7, NHSL1, EIF3E, CYP39A1, HNRNPD, SST, ERCC4, GBE1, PRRC1, CAMK1D, ATAD2B, SYCP2L, NOVA1, GYPA, ARHGAP26, POTEH, HSD17B11, ZNF474, ACTBL2, ANO4, KLHL2, CALB1,
ISM2, HTR1B, PDE6A, VPS8, MYCT1, DIRAS2, METTL9, DNAH17, CAPZA3, DGKH, OSTN, JUN, STK10, CENPW, B3GAT2, UACA, NTM, ATXN1, MDGA1, KIAA1328, GALNT3, UMPS, STOML3, ABT1, PACS2,
DNAH1, HIVEP2, IMMP2L, KCTD16, LARS2, SMARCD3, CNTNAP2, DNAJB6, ARHGAP10, SUCLA2, CORO2B, UBQLN1, BBS1, STK35, CMYA5, SLC5A11, MID1IP1, CUL1, CASK, TRIB1, STS, CHD2, TMEM182, GPR45, CTNND1,
MCHR1, LGSN, CORIN, RIPPLY2, EZH2, NDUFS6, ATXN1L, HYDIN, C1D, BOD1, RCE1, ETS2, DEFB134, ABI3BP, MEF2C, NR2E3, DCHS2, NEFL, ACTR3B, GAPVD1, WNT3, PCLO, CASD1, LAMB1, TBC1D8,
MAF, OLFML2B, CDH18, PITX2, ING2, RPA4, PLCB4, BRAF, TACC2, SP4, VPS33A, MMP21, ZNF777, YEATS2, PAX1, CDO1, PON1, CLK3, PEBP4, CAPZA2, KCNJ2, SERPINA6, PPP2R2D, LTA4H, XPO6,
KLF6, PRPF18, LRRN2, MPHOSPH6, CEP350, PARL, BAIAP2L1, WDR86, GBX1, WDR70, ESD, ARHGAP5, TMEM150C, DNAJB9, TPH2, GABBR2, NPNT, EPHB1, TBC1D4, PDIA6, CRISP3, GFOD1, TTC32, SMC2, MAP4K1,
SNX33, SNX29, EGR2, TMEM115, MKX, TFAP2D, GHR, NXPH1, VIP, CAGE1, ASF1A, GATA3, CLEC14A, GNG10, NSUN5, VGLL4, KLF7, RELN, SCNN1B, TMEM132C, TEAD1, UBE3A, SEC61B, PTPRM, CDC5L,
IRF2BP2, NOL7, UST, RFK, KIF2B, GATA4, RPS17, CPT1A, SUCLG2, IL17F, CEP152, CLIP2, CNR1, LHFPL4, ADAMTSL1, TMTC3, A4GALT, NAV3, CSMD3, TPRG1, STIM2, TMPRSS2, PLEKHH1, PDZD8, RASL11A,
PKHD1, MYO1D, HMGA2, RFC5, PRKCH, VAT1L, FXR2, OR5C1, AFF2, KCND2, GALNT2, GOLM1, ABCA9, TAB2, CCDC112, ENAH, HNRNPC, CCDC141, SYK, SPINK4, PI16, SEPHS1, CTTNBP2, SPTLC2, MRPL13,
STT3B, ABCB4, SLIT2, DGKZ, SMAP1, NRG1, CFTR, RNF220, MRPS27, DNAJC13, TBC1D2B, TFPI2, IL20RB, SIAH3, NOX3, EDEM1, DNAJC19, ZNF711, LMO3, UBL3, SMC6, SYNJ2, CDH16, FNIP2, CRYAA,
CYP7B1, PRDM1, DYRK1A, TINAG, NBAS, THBS2, DLG2, KCNN2, FAAH2, KCNH2, DNAJC1, TBX15, TMEM126B, SPSB4, ARID1B, STMN4, LAMB4, POU2F1, KLF12, DSCAM, BIN1, SLC6A7, KIFAP3, DYNC1H1, TSPAN12,
FST, IGF1R, PLEKHA7, CXCL1, GSX1, BTG1, TRIM24, CMAS, ELSPBP1, MANEA, GABRA2, TMCO5A, ERICH1, LIMCH1, SECISBP2, CDK5RAP1, FOXF2, DDX41, SNTB1, ADRA1D, ZDHHC2, MAP2, FGFR4, SLC7A11, CLN8,
WNT10A, GOLGA8B, COX6C, SCIN, ITM2A, IPO8, RIMBP2, EDAR, IL10RB, SGPL1, SOX11, SLC6A19, ATP11B, CSNK1E, LUZP1, BPHL, HNF4G, TMEM232, AVPR1A, SMO, DEPDC5, KHDC1L, GRM7, PTF1A, GALNT14,
CDK14, FAM114A2, EFCAB9, SNTG2, GNA14, ALDH1L2, PKD1L2, COG6, TMEM170B, MYO3B, FOXP4, C1QTNF9, SPHKAP, PPARD, PPP2R5D, NAMPT, CCDC39, MAML3, GZMA, RBBP8, TMEM114, ZSWIM2, MAP2K6, ATXN7L1, PSAT1,
WWOX, RPL38, AP1S3, HAT1, IER5, FBXL17, GALNT7, HEY2, PEX6, ADAM7, REG3A, HDGFL1, KLHL34, GABARAPL2, PMFBP1, OSTF1, FZD1, FOXR2, TTLL5, STX18, OMA1, PROX1, TP53BP2, ATF1, FSTL1,
SRPK1, PKIA, FSTL4, MANBAL, FAM135A, CRYGN, ANPEP, NRF1, LRRTM1, SREBF1, SFMBT2, DGKI, PARVA, AEBP2, NTNG1, AZIN1, ACTR3, TMEM200C, CBX5, SGCZ, ZNF470, SEMA3A, CAV2, RHAG, ACTR3C,
KDM1A, PCP4, JRK, UPK1B, RFPL4B, PARD3B, PLOD2, ADCY10, ZMYM2, SAMD3, HCRTR2, SLC12A4, TLR4, RUMY4, ISG20, MEX3B, RIF1, CDCA7L, HTR5A, GIMAP8, SPCS3, OR4E2, CENPI, GCLC, MECOM,
DACT1, VGLL3, SPTLC3, GOLGA7, DONSON, USP10, XPO4, FAM133B, MRPL32, NSMCE2, ADAT2, AUTS2, IRF4, WARS2, CD1A, YTHDF3, SLC38A4, BBX, PDGFD, RNF39, TANK, DOK5, PRL, CTNNA2, FZD7,
VPS13C, CLDN15, LONRF3, COL23A1, DLD, SYT10, NPY, EMP1, ISM1, MAGI1, ATP13A5, TSHZ2, KCNS2, PPARG, MYO18B, IPCEF1, OPN5, TSPAN8, DENND2D, NFE2L2, TSPAN17, GBX2, KCNK18, GEMIN6, RPL37A,
CLIC5, WNT2, EPM2A, TSN, RPLP1, VDAC2, FANCC, ZNF277, USP24, TMEM26, INSC, EXT1, NAA50, TAS2R5, DYNC2H1, ELAVL2, ABCC10, BASP1, TMEM38B, MDFIC, JPH2, CDK5R2, NRXN2, CUX2, ANO3,
CCNJL, PDE7B, ASCL1, DOCK4, NR4A3, DCAF6, NAT2, SEMA6A, VCAN, SLC8A1, FER1L6, DRD5, CDH11, AKR1B1, SGK1, SND1, GNAI2, EXOC4, MYL10, SP8, FAM180A, MIXL1, GRM1, JAKMIP3, NUDT11,
FLT1, OTOR, MRPS10, CHCHD5, OTX2, FAM43A, IL6, FDFT1, PRPH2, IPMK, ZBED8L, ERI1, CHST2, CTAGE9, TMEM168, DMRT1, EBF1, GSG1L, GAP43, RALGAPA2, BCKDHB, GRIA3, MCM3, HS3ST4, ITGA2,
AGBL3, RNF2, TNRC6A, ZNF703, GFRA2, DUX4, KCNK2, AKIRIN2, SPIN1, KLHDC7A, GABRG2, KLF4, ZNF800, HS6ST1, LDLRAD3, KLRG2, PFDN1, SH2D4A, FKBP4, QTMAN, IL12RB2, TLE4, MTX3, TNFSF8, IQCK,
SETBP1, FLRT3, RPTOR, AGPAT5, NTN1, FOXG1, LCN2, RMI1, EPHB3, OXR1, PRR15, HPS1, CXCL14, IGF1, CADPS, GMPS, GRM3, ATP11C, PRB2, TATDN2, NRCAM, IRF8, BSN, NRIP1, VAPA,
GALC, TTC9C, PDCD5, LRRK2, MRGPRD, MAP2K1, LRRC3B, ALX1, ARHGAP15, LONRF1, SEMA4B, SLC9A2, ITIH5, RALGAPA1, HBP1, SVOPL, RAB28, FAM174A, GAN, BEND6, CPEB2, EPB41L5, ALDH8A1, CLCN4, PSMD7,
PPP1R3A, INSIG1, TOM1L1, ANKS1B, SUPT3H, TESC, MTX2, ZNF121, CYP19A1, PCBP4, TARS2, TLX3, CNTNAP4, HEBP2, ANGEL1, OR13F1, NUAK2, THEMIS, CD38, FBXO34, ZNF239, TAOK2, HIP1, LRFN2, PHF2,
ESR1, TNFAIP3, NRXN1, DEFB123, PEX2, BTBD6, EML5, LYN, ID4, HECA, OCA2, MYOM2, ATG5, SPP2, ZNF648, LPP, RGS17, OPRM1, TMEM165, RERG, CBLN1, ZNF704, FERMT1, MYLK2, JAG1,
LARP6, KALRN, ZFAND3, WDSUB1, NRXN3, CTNNA1, SSTR1, ADAMTS19, PARP12, FBXL5, FOXP2, KCNB2, CCR4, LIPT1, SLC6A1, TRPM3, CLIP4, COL28A1, PPL, DNAJC15, PRDM5, SLC6A18, LBP, PEG10, NSF,
UBASH3B, IRAK1BP1, PIRT, EXOSC2, PEBP1, SPATA17, FAM81B, INTS10, FKBP5, GPR22, SLC41A3, TBX3, SEC63, NGF, ELOVL5, SLC5A8, ATP1A1, CDH6, BHLHE40, DAD1, PLEKHB1, CDKAL1, KLHL38, ANO1, MTRR,
SCML4, RBM47, HAVCR1, EDN2, TAF7, CTTNBP2NL, PPP1R12A, EOMES, FAM135B, RREB1, PRDX6, SNX14, DAAM2, MEIS1, FSHB, BACH2, LRP12, SMAD6, CCNH, ABCB7, DMXL2, SASH1, ROR1, USP50, MAS1,
HSD3B2, SORCS1, PTPRG, NPFFR2, TAS2R1, GPHRA, ZNF212, FRMPD2, IFRD1, LRFN5, P4HA3, FRMD3, DGKQ, GABRB2, RNF44, PLEKHG1, MME, DBX2, OMP, ARL6, MON1B, MASP1, TEKT1, SOX21, FOLR3,
SRGAP2, GALNT10, FOXN3, SLC35F4, MTNR1A, VRK1, TMPRSS11A, KRTAP20-2, DYRK2, FBLN5, AASS, LRIG3, PODXL, TMOD2, RAD54B, ZNRF2, RGS3, CELF5, NDN, LSM5, DTNBP1, KCNQ5, MAP4K4, TMCC2, STXBP4

Set: TOP2B 26459242 ChIP-Seq MCF-7 Human
Study: PMID:26459242
